Organism: Homo sapiens
Source: DisGeNET, all sources
Class: Disease or Syndrome

Score below 0.1, mostly text-mined (7):
IL1B, CASP1, MMP13, S100A12, VEGFA, SUCNR1, NLRP3

Disease: Mooren's ulcer
UMLS: C0155072
